Gene set: Hyperkalemic Mineralocorticoid Resistance
Species: Homo sapiens
Database: Harmonizome dataset DisGeNET Gene-Disease Associations
Link: https://www.disgenet.org/browser/0/1/0/C4288936
Set type: disease
Association: gene-disease associations curated from genetic association studies
Measurement: genetic association by data aggregation from genome-wide association and other genetic association studies

Genes (22):
CBLL2, CFTR, CUL3, GABPA, KCNMA1, KLHL2, KLHL3, MED7, MUL1, NFE2L2, OSR1, PRKN, RAPGEF5, REN, SLC12A1, SLC12A3, SLC26A4, STK24, STK39, TRPV5, WNK1, WNK4
